Organism: Aspergillus nidulans FGSC A4
Source: Gene Ontology annotations
Aspect: molecular function
Evidence codes: IBA biological aspect of ancestor; IEA electronic annotation

Genes annotated directly (3):
- ANIA_03209: enables, IBA; IEA
- ANIA_02934 (low-affinity Cu transporter): enables, IBA; IEA
- ANIA_03813 (high-affinity Cu transporter CTR3): enables, IBA; IEA

Further genes annotated to more specific terms (2):
- ANIA_03117 (putative copper resistance-associated P-type ATPase)
- ctpA (protein ygA)

GO term: copper ion transmembrane transporter activity
Enables the transfer of copper (Cu) ions from one side of a membrane to the other.
Identifier: GO:0005375
Parent terms: is a transition metal ion transmembrane transporter activity
Child terms with annotated genes: P-type monovalent copper transporter activity (2)
